ATP-dependent histone chaperone activity
Schizosaccharomyces pombe, Gene Ontology annotations

Binding to and carrying a histone or a histone complex to unload or deposit it as a nucleosome, driven by ATP hydrolysis.

Identifier: GO:0140674
Parent terms: is a catalytic activity, acting on a protein; is a ATP-dependent chromatin remodeler activity; is a histone chaperone activity
Child terms with annotated genes: ATP-dependent H3-H4 histone complex chaperone activity (3); ATP-dependent H2AZ histone chaperone activity (1)
Aspect: molecular function
Evidence codes: IEA electronic annotation; ISO sequence orthology

Genes annotated directly (2):
- abo2 (ATPase histone chaperone): enables, ISO
- abo1 (ATPase histone chaperone Abo1): enables, IEA

Further genes annotated to more specific terms (3):
- fft3 (protein Fft3)
- slm9 (histone H3.3-H4 chaperone, HIR complex WD repeat subunit Hip2)
- swr1 (Swr1 complex histone chaperone module subunit, SNF2 family ATP-dependent chromatin remodeller Swr1)
